ZBTB7A (zinc finger and BTB domain containing 7A)
Homo sapiens, ChEA3 tissue library, upper GI

Content: genes co-expressed with the factor in samples of this tissue

Co-expressed genes (300):
CDHR1, ANKRD30BL, ARHGEF10L, DGKQ, NRARP, TMEM238, ABR, AC017028.1, GPT, DUSP8P2, CAPN15, MYO1D, REPS2, RP11-12J10.3, AC129492.1, TRBV29OR9-2, OR2A13P, RP11-95J11.1, PVRIG2P, RXFP4, RPS3P2, ELOA2, MYH14, TYRO3P, AMN,
RP11-578F21.6, AJM1, KCNA6, HIRAP1, FCGBP, STUM, MUC2, GAL3ST2, NXPE1, RP11-434H6.2, NXPE4, RP11-697N18.2, RP11-47A17.2, URAD, UGT1A13P, ZNF965P, PRB1, SLC6A7, ZZEF1, RP11-451H23.1, SLC34A3, GSG1L, CDC42EP3P1, TMEM72, SDHDP2,
SPMAP2L, RP11-77K12.1, FOXE3, C17orf100, RBMXL3, EPPK1, MUC4, BICDL2, FKBP1AP2, H3-4, CCDC92B, RP11-382N13.3, NOTCH1, AC024060.1, ALG1L8P, SRD5A3P1, RP11-314N13.10, SOWAHA, ANGPTL8, AC104073.1, HR, PCDH8P1, RP11-43P8.2, NRSN1, RP11-255H23.5,
OMP, WNK2, BCRP8, CHAT, CEACAM16, SP8, THEM6, ZNRF2, KB-1247B1.1, DGKZP1, NEU4, CHCHD4P4, USP35, PROB1, CLUH, RP5-1061H20.3, DADB-127H9.10, DDI1, ZNF511-PRAP1, GRIN1, FAM47A, ATOH1, RP11-241M13.2, LDHD, PCK1,
RP11-15J10.9, RP11-1007J8.1, ESRRA, RP11-823P9.3, MYL6BP1, RP11-7G12.2, LLGL2, CTC-344H19.6, CDX2, PLEKHG6, CES3, RP5-998G20.1, RP11-172C16.5, CDX1, YR211F11.2, RP11-613E4.4, GULOP, DTX2P1, KIR3DS1, RP11-148O7.2, ZFHX3, AC005838.2, OAZ2, SPACA4, RP11-560G2.2,
ITIH3, DISP2, AC018867.1, MTCO3P9, AC092384.1, MYO7B, RP11-443P15.2, UBE2FP1, ATP2A3, RP11-328P23.3, UGT1A9, RP11-212F11.1, RP11-346C16.2, ZNF219, GAK, AIFM3, RP11-172C16.4, GP9, HTATSF1P2, SBF1, RP11-795J1.2, RP11-641C17.1, ACSS2, CC2D1A, AGGF1P6,
RP11-343B22.2, SLC32A1, KCNJ9, RP11-62C3.10, CEP170B, CTAGE14P, ACADS, CDSN, AC096649.1, GRAMD4, HOXA11, RETNLB, CA7, HAND1, SNRNP70, INTS1, CTB-25J19.1, PHGR1, KIFC2, REXO1, RP11-208G20.3, HNRNPUL2-BSCL2, ABCA2, TNRC18, PKD1P1,
KCNV2, WFDC6, RP11-141C7.3, CTD-3222D19.2, LGALS4, SKOR2, MYO9B, SCRIB, TPM3P7, MAPK9, CTD-2547E10.3, RP11-807H22.6, YTHDF1P1, RP11-958N24.1, AC114812.5, RP11-440E5.1, CFD, RNPEPL1, ANO7, RP11-407N17.2, NPY4R, RP11-349G13.3, SH3GL1P2, CNOT12, SLC25A6P3,
ZBTB7B, HOXC12, GAS6, FOXD2, PRELID1P3, EIF4HP2, DDTP1, LRP10, MZT1P1, RP4-800G7.3, TUBAL3, PTGDR, CROCC, PTK6, ABCA7, RP11-573M3.3, RP11-497H16.5, RP11-354B3.1, TRAPPC10, ABCG8, PLCB3, RP11-5A19.5, RNF113B, LEFTY1, KLK15,
RP11-80H5.5, CLTB, FBXW5, RP4-659I19.1, HS3ST4, CDC42BPG, RP11-417N10.5, MIB2, RREB1, RAB19, CCDC87, RP11-424M22.1, DAB2IP, LETM1P2, ITGB7, STK11, ARHGEF16, TEP1, CCNJP2, NXPE2, ZIC3, TMEM129, SIPA1L3, ELMO3, AGGF1P2,
RP11-666F17.2, VPS51, EPS8L3, RPL35AP30, SHROOM3, TNXB, ACAP3, HMGA1P2, H2AZP6, RP11-476C8.2, MIR1199, GS1-115G20.2, RP11-1212A22.1, TNIP2, PNPLA6, CDC42BPB, SBF1P1, IKBKGP1, DUX4L9, TRPM4, RPEP3, MS4A12, BAIAP2L2, KMT2D, IL17RE,
ADCY6, RABL6, RP11-478C6.1, NRBF2P5, TFAP2E, ENTPD8, CWH43, MYO18A, MARK2P8, PLEKHM1, LMTK3, RP11-160A9.3, ATF4P3, KLF5, ITPKA, CTDP1, PCNAP1, RP11-731D1.1, PPP2R2DP1, AC009299.5, RP11-110J1.2, PHB1P5, RP11-15E1.6, CABIN1, NHERF4
